Organism: Danio rerio
Source: FishEnrichr library Phenotype GeneRIF Predicted zscore
Set type: genes predicted for the term from their co-expression with genes already linked to it

Genes (82):
- actn3a (actinin alpha 3a)
- angptl2b (angiopoietin like 2b)
- anxa3a (annexin A3a)
- anxa4 (annexin A4)
- aqp3a (aquaporin 3a)
- boc (BOC cell adhesion associated, oncogene regulated)
- cav1 (caveolin 1)
- cav3 (caveolin 3)
- cavin1b (caveolae associated protein 1b)
- cd2ap (CD2 associated protein)
- cd36 (CD36 molecule (CD36 blood group))
- cdo1 (cysteine dioxygenase, type I)
- cdon (cell adhesion associated, oncogene regulated)
- cfl1l (cofilin 1 (non-muscle), like)
- chrnd (cholinergic receptor nicotinic delta subunit)
- col12a1b (collagen, type XII, alpha 1b)
- col18a1a (collagen type XVIII alpha 1 chain a)
- col1a1b (collagen, type I, alpha 1b)
- col4a5 (collagen type IV alpha 5 chain)
- col4a6 (collagen, type IV, alpha 6)
- creb3l2 (cAMP responsive element binding protein 3 like 2)
- cyp3a65 (cytochrome P450, family 3, subfamily A, polypeptide 65)
- dlx3b (distal-less homeobox 3b)
- dusp6 (dual specificity phosphatase 6)
- enc3 (ectodermal-neural cortex 3)
- erbb3a (erb-b2 receptor tyrosine kinase 3a)
- erbb3b (erb-b2 receptor tyrosine kinase 3b)
- fabp1b.1 (fatty acid binding protein 1b, tandem duplicate 1)
- fabp2 (fatty acid binding protein 2, intestinal)
- frem3 (Fras1 related extracellular matrix 3)
- fzd2 (frizzled class receptor 2)
- gamt (guanidinoacetate N-methyltransferase)
- gatm (glycine amidinotransferase (L-arginine:glycine amidinotransferase))
- gpx4a (glutathione peroxidase 4a)
- hsd17b4 (hydroxysteroid 17-beta dehydrogenase 4)
- ihha (Indian hedgehog signaling molecule a)
- itga6b (integrin subunit alpha 6b)
- itgav (integrin subunit alpha V)
- itgb3a (integrin subunit beta 3a)
- jupa (junction plakoglobin a)
- kitlga (kit ligand a)
- krt8 (keratin 8)
- lama5 (laminin subunit alpha 5)
- lrp5 (low density lipoprotein receptor-related protein 5)
- lum (lumican)
- meis1b (Meis homeobox 1 b)
- mvp (major vault protein)
- myhz2 (myosin, heavy polypeptide 2, fast muscle specific)
- mylpfa (myosin light chain, phosphorylatable, fast skeletal muscle a)
- myo18aa (myosin XVIIIAa)
- myo1b (myosin IB)
- myo1cb (myosin Ic, paralog b)
- myo5b (myosin VB)
- naca (nascent polypeptide associated complex subunit alpha)
- net1 (neuroepithelial cell transforming 1)
- notch3 (notch receptor 3)
- paics (phosphoribosylaminoimidazole carboxylase, phosphoribosylaminoimidazole succinocarboxamide synthetase)
- pllp (plasmolipin)
- plod1a (procollagen-lysine, 2-oxoglutarate 5-dioxygenase 1a)
- plxnb2a.1 (plexin b2a, tandem duplicate 1)
- ptch2 (patched 2)
- rab11a (RAB11a, member RAS oncogene family)
- rbp4 (retinol binding protein 4, plasma)
- rpl22 (ribosomal protein L22)
- rpl22l1 (ribosomal protein L22-like 1)
- rpl36 (ribosomal protein L36)
- rpl5a (ribosomal protein L5a)
- sdc2 (syndecan 2)
- slc26a2 (solute carrier family 26 member 2)
- slc34a2a (solute carrier family 34 member 2a)
- slc3a2a (solute carrier family 3 member 2a)
- slit3 (slit homolog 3 (Drosophila))
- smyhc1 (slow myosin heavy chain 1)
- sparc (secreted protein, acidic, cysteine-rich (osteonectin))
- tm4sf4 (transmembrane 4 L six family member 4)
- tm4sf5 (transmembrane 4 L six family member 5)
- tnni2a.4 (troponin I type 2a (skeletal, fast), tandem duplicate 4)
- tnnt3a (troponin T type 3a (skeletal, fast))
- tp63 (tumor protein p63)
- vclb (vinculin b)
- vdac2 (voltage-dependent anion channel 2)
- yap1 (Yes1 associated transcriptional regulator)

Gene list: enterocyte
